GO term: tRNA-dihydrouridine20 synthase activity
Species: Escherichia coli K-12
Database: Gene Ontology annotations
Description: Catalysis of the reaction: a 5,6-dihydrouracil20 in tRNA + NAD(P) = H+ + a uracil20 in tRNA + NAD(P)H.
Identifier: GO:0102264
Parent terms: is a tRNA dihydrouridine synthase activity
Aspect: molecular function
Evidence codes: IEA electronic annotation

Genes annotated directly (1):
- dusA (tRNA-dihydrouridine synthase A): enables, IEA
